positive regulation of tumor necrosis factor biosynthetic process
Homo sapiens, Harmonizome dataset GO Biological Process Annotations

Any process that activates or increases the frequency, rate or extent of the chemical reactions and pathways resulting in the formation of tumor necrosis factor, an inflammatory cytokine produced by macrophages/monocytes during acute inflammation and which is responsible for a diverse range of signaling events within cells, leading to necrosis or apoptosis. (Gene Ontology, GO_0042535)

Link: http://amigo.geneontology.org/amigo/term/GO:0042535
Set type: biological process
Association: gene-biological process associations from curated gene annotations
Measurement: association by literature curation

Genes (9):
TNFRSF8 THBS1 CCR2 TLR4 AZU1 HSPB1 TLR2 TLR1 LBP
